PARP1 (poly(ADP-ribose) polymerase 1)
Homo sapiens, ChIP-Atlas target genes

Method: ChIP-seq peaks within 1 kb of the transcription start site, averaged over public experiments; at most 1,000 genes are listed

Genes ranked by mean peak score (750):
MTRNR2L8, MTRNR2L2, SLX4IP, C1orf174, METTL3, ZNF484, PRKCSH, ODAD3, WDR74, POLDIP3, PARP2, LEMD2, SPATC1L, CDK5RAP2, CIC, NR3C1, TBC1D17, AKT1S1, ELL, RUMY3, ETV5, CXXC1, CCDC124, RAB7A, RGPD2,
RGPD1, NUF2, HDGFL2, VPS35L, SRGAP2, RUMY1, CST6, MAP3K3, KPNB1, AP2A1, TRA2B, SCYL3, PWWP2A, KMT5C, ITGB3BP, EFCAB7, USP31, MTMR4, JUN, PCF11, ZBED5, SIRT4, FEM1A, HNRNPUL1, CYTH2,
PCNX3, KAT6B, SLC2A8, HACD2, JUND, CCDC174, ATF3, TSEN15, EEF2KMT, TOM1L2, GPSM3, DRC3, OARD1, NFYA, MTBP, MRPL13, ZC3H4, SLMAP, PTBP1, INPP5A, TXNDC15, NAPA, SIN3A, RPS6KA5, DGLUCY,
ZNF687, VMAC, NDUFA11, TMEM87B, L3MBTL1, TMEM18, FAM86B1, CNOT3, MEA1, KLHDC3, RAB30, RIMOC1, SRGAP2B, RTN4, RUMY4, SKA2, PRR11, TSEN34, MBOAT7, TPGS1, RRAS, PPME1, IMPA2, CD55, C2CD3,
MDC1, HNRNPL, DHX8, MYADM, STIP1, NOTCH2NLA, MORF4L1, STAT3, SPHK2, RPL18, TEDC1, SP2, XPO6, G3BP1, MTF2, GTPBP1, CLCF1, RRM2B, ATG2A, SZRD1, ITGB2, DNM2, ANKHD1-EIF4EBP3, ANKHD1, DYNLT4,
BTBD19, SHOC2, BBIP1, TOR1A, SYNGR4, SRGAP2C, RUMY2, CARM1, BROX, AIDA, MXD1, HMGB2, CPEB4, LRCH4, FBXO24, RAB5B, GET3, SLC39A10, PJA2, GHITM, COX8A, ABHD2, PPP2R1A, NELFA, NCEH1,
TRIM28, TBC1D10B, SREBF2, MYL11, LMNB1, TECR, DNAJB1, FBRS, EVI5L, WDFY2, RPS11, ZC3H6, TCAF2, PSMD3, MYH9, FBXO38, MTHFR, CLCN6, PIP4P1, NAA80, HYAL3, UTP3, THEM4, PPP1R11, NUMB,
ATP13A1, WDR81, NOTCH2NLC, RBBP5, PC, EEF1G, DKKL1, SESN3, KDSR, KCTD9, GRK6, CDCA2, PKNOX1, PPP1R18, EBAG9, CYP4F11, EIF2D, GUK1, SP1, PCNX4, ANO10, TPR, TOMM40L, ODR4, NPM1,
NAPEPLD, DIABLO, HAPSTR1, MLH1, HEXIM2, EPM2AIP1, TXLNG, PHF12, GNAI2, GLRX5, INTS4, SPAG4, BRD2, ZNF143, YWHAQ, TMEM9, SIVA1, SFSWAP, HSPA1B, ASMTL, KMT2A, TRIB1, STRIP1, KIFC1, H4C15,
H4C14, EEPD1, COPS4, ZNF25, RPL27, PFKFB4, CD82, BCAR3, TRDMT1, NPAT, CCM2, LIAT1, ATM, TIMM44, RPIA, NANS, LIN52, ATP5MC1, ALDH6A1, ZFP37, PSMC4, TPCN1, SF1, DRC10, ATP5F1B,
TOP1, TCTA, SRPRA, RHOA, PNN, MAD2L1BP, GTPBP2, AURKAIP1, SPAG7, HACL1, CCDC9, BTD, RRP15, PABPN1, FAM86B2, SH3BP5L, CAPS2, STT3A, RWDD1, PAXBP1, ZBTB2, TLN1, RSU1, PGAP2, MAML1,
CREB3, ABCD3, HSPA8, ETS1, CANX, STX16, RAB8A, NEMP1, MRPL48, TSLIG3B, ARL6IP1, VEZT, UBALD2, TBC1D19, FGD6, RNF5, EPN2, CCDC59, CARD8, AP2S1, AGPAT1, WBP2, ULK4, SLC3A2, PEX3,
HIF1A, HBP1, ADAT2, FARSA, ZHX1-C8orf76, ZHX1, UQCRH, UBP1, MORC3, LRRC41, CLIC4, CLDND1, TOMM40, PARK7, NPC2, KNSTRN, ISCA2, BSDC1, TMEM187, HCFC1, SETD3, RBMXL1, NIFK, KYAT3, INPP5F,
DCBLD2, CCNK, C12orf57, WBP1, FOXN2, ETV4, COQ10B, ASF1B, ZNF787, NFE2L1, MTRNR2L9, H4C8, GLRA1, ZNF627, YIF1B, TIAL1, TGIF1, RIN1, PREPL, PPM1B, GGPS1, DCAF10, CAMKMT, ATP8B3, ARID4B,
ANKRD10, H1-2, EIF1, CCDC167, PFN1, KDM8, FRA10AC1, RAB3A, PRR14, ACAP2, ZNF410, TMEM60, TATDN3, RHEB, PHTF2, NSL1, INTS6, WDR11, USP22, CDK4, ZNF574, MRPL39, FAM76A, CCDC61, SENP2,
CCDC88A, USP30, TMEM41A, RNASEH1, QRICH1, PPP6R1, KBTBD3, HNRNPR, GATAD2B, ELOC, DSTYK, AASDHPPT, ZNF609, TTI2, TRAF7, SLC25A32, SAR1B, FAF2, DCAF13, HNRNPD, GNAL, TBCCD1, STX18, MAPK7, DNAJB11,
B9D1, TSPAN17, SETD5, RRBP1, HMGCR, ALKBH3, ALG10B, VPS26C, TUBD1, CDC50A, RPS6KB1, OXSR1, MIA3, MFN2, LDHA, GSK3B, TEFM, RTTN, MOSPD2, FANCB, YARS1, TUBB4B, STAG1, SIRT2, S100PBP,
RPL23A, RBM15, RAB10, NUCKS1, NFKBIB, NF2, LARP1, EHBP1, CD68, CALR, TAF15, FARP2, ZNF524, VCPIP1, VCL, NDUFA6, HSPE1-MOB4, HSPE1, HSPD1, HGS, FIZ1, CARD19, C8orf44-SGK3, B3GALNT2, ARL16,
AMN1, USP32, RAE1, PIGC, MYPOP, MFAP3, FAM114A2, EIF5A, TRAPPC6A, SPTBN4, PLEC, GTF3C3, BLVRB, BLOC1S3, TMBIM6, TFG, STK3, PRMT1, PODNL1, LRRC45, DCAF15, CENPX, ZBTB5, ZBTB37, TNFAIP1,
P4HB, IFT20, YPEL5, TGFBR2, SCOC, NOL7, CYCS, ARF4, RAB1A, LINC01638, BUB3, ZCCHC24, TSSC4, TFB2M, CNST, EIF2AK3, DCP1A, CDKN2D, SLC25A6, RNF103-CHMP3, RMND5A, PDCL3, PCNA, ECT2, DMXL1,
CDS2, CCNT2, SPATA1, NOTCH2, KMT5A, ING1, GNG5, TUT1, TRIM35, PTK2B, FNBP4, ZNF576, SOWAHC, SEPTIN10, LEPROT, LEPR, IRGQ, HNRNPC, CDC73, TRIM37, SYMPK, RPS29, KHSRP, FOXA3, ESYT1,
DCLRE1B, AP4B1, PANK3, ILF2, HRH1, EMP1, DYNLL1, ATF2, ZBTB20, XPO1, TOR1AIP1, THOC3, PICALM, FER, CDC25C, RFX1, MED23, METTL13, DUSP6, DIAPH1, DDX49, COPE, PHIP, IQGAP1, INKA2,
EPC1, DDX20, SLC25A28, POC5, PA2G4, DDX5, PMM1, PASD1, MEMO1, H2AX, C9orf85, ABI1, ABHD17B, ZNF350, UBFD1, THAP4, SHBG, HUS1, FXR2, EARS2, ATG4B, AHCYL1, SEPTIN9, RBM4, JPT1,
COA6, AVPI1, ADSS2, WDR36, SHF, RLF, MRPL34, FHIP1B, DDX59, CHD1L, ALCAM, ZKSCAN2, SH3BP4, P4HA1, H3C13, H2BC18, GPHN, ARL4A, PLK3, ARID4A, USPL1, TMEM141, SMARCD2, NDRG1, KITLG,
HMGB1, FBXL12, CDC6, AFG3L2, WEE1, SNRPD2, SLC27A1, RELB, QPCTL, NR1H3, KNTC1, GATAD2A, DUSP12, BPGM, ACP2, TCERG1, TCEANC, MAGI3, LIG4, GDAP1, BABAM1, ABHD13, PPIP5K2, MAP1LC3B2, GIN1,
DDIT4, ATP2B1, MED4, ICE1, GPBP1, ASPH, LOC114841035, HIP1, FKBP2, CCDC146, PLEKHM3, ANP32E, RELL1, GLO1, AKTIP, SFR1, RALBP1, KDM3A, HMGCS1, DACT3, CACYBP, SCAND1, CEP120, CALM2, TFE3,
CAT, TMEM38A, SMIM7, PPRC1, NUMA1, LRTOMT, LOC101928841, FGGY, AP3M2, WRNIP1, SF3B2, ZNF48, RAD23B, KDM5A, INO80C, GSK3A, CDK13, CCDC77, AGFG2, USP1, SAMD4B, RPS20, RAP2A, PTK6, HDAC6,
CFAP418, TENT5B, OSBP, KDM4B, PLPP3, NQO1, APLP2, ANKRD54, MACROH2A2, CBX8, PPOX, MRPL1, IRF2BPL, FAM162A, MIX23, TRAPPC9, SEC22C, NKTR, MGAT5B, CAMTA1, ZNF706, VPS13A, RALY, ENKUR, CDK5RAP3,
BAZ2A, SLAIN2, FBXO4, ZBTB3, SPRED1, PDIA4, FBXO27, TARS1, HSPA13, STX5, LONP1, HINT2, H4C11, CORO1C, CATSPERD, CAMLG, TMA16, RAB6A, EEF1A1, SSBP1, RFX5, ELP5, CTDNEP1, PTBP3, GOLIM4,
RNF145, ZNF444, BIRC2, RBM14-RBM4, RBM14, PRMT5, GORASP2, SWSAP1, RGS2, NOTCH2NLB, ADRB2, EZH2, MYC, SIRT3, BRCA2, SNAI1, HSPA4, NOS2, OPRM1, IL6, IL4, HTR1A, FBN1, CCRL2, CCR6
